Gene set: P2RY1/2/4/6 -> Potassium Channels
Species: Homo sapiens
Database: Enrichr library Elsevier Pathway Collection
Set type: genes taking part in a curated pathway
Resource: http://www.transgene.ru/disease-pathways/

Genes (17):
GNA11 GNAI3 GNAQ ITPR1 KCNJ1 KCNJ2 KCNJ3 KCNJ4 KCNJ5 KCNJ6 KCNQ1 P2RY1 P2RY2 P2RY4 P2RY6 PLCB1 PLCB3
